# RP11-192H23.4

Organism: Homo sapiens
Source: miEAA, NPInter mature

microRNAs (11):
hsa-miR-5688, hsa-miR-760, hsa-miR-149-3p, hsa-miR-3064-3p, hsa-miR-219a-5p, hsa-miR-188-3p, hsa-miR-495-3p, hsa-miR-135b-5p, hsa-miR-6504-3p, hsa-miR-6866-3p, hsa-miR-338-3p
